Compound: afamelanotide
Species: Mus musculus
Database: DrugCentral

Targets (4):
- Mc1r (melanocortin 1 receptor): pEC50 11; gpcr
- Mc3r (melanocortin 3 receptor): pEC50 10.15; gpcr
- Mc4r (melanocortin 4 receptor): pEC50 9.92; gpcr
- Mc5r (melanocortin 5 receptor): pEC50 10.15; gpcr
